SLC29A2 (Homo sapiens): relations recorded in MSigDB transcription factor motif sets

SLC29A2 has its expression controlled by AR; ESRRA; MEF2A; TCF3.